# Monoclonal gammopathy of undetermined significance (MGUS) GSE5900

Organism: Homo sapiens
Source: Enrichr library Disease Signatures from GEO down 2014
Set type: genes differentially expressed in disease samples or models against controls
Resource: http://www.ncbi.nlm.nih.gov/geo/

Genes (300):
MTHFR, DNM1L, YTHDF2, VGF, VHL, TIGAR, TMEM80, VAMP5, MFF, PPIE, GRK2, ZNRF1, KCP, FLII, MYH14, IDH3B, PDCD2, F7, RPL10A, PLXNB2, RFT1, KCNIP3, MRTFB, TCF25, WASHC2A,
YTHDF1, HOXD10, LINC00165, TTLL4, AIMP2, NR1I2, ATP5MC3, NRAS, MTHFSD, ZNF496, UBE2J2, DRAP1, EIF4E1B, PPP3CC, EXOSC2, CIITA, MGAT4B, ACTMAP, SOBP, TMUB2, PPM1N, GPR135, GGA1, FOXJ3, FRMD8P1,
GPR26, MUC13, LUC7L, PSMF1, PPP2R5D, B3GALT6, C20orf141, ALKBH5, NARS2, WAPL, SLC25A46, SIRT5, MYH7, PEX11B, VTA1, RNF8, PDCD6IP, RRAGC, SNRPC, THAP11, NTN5, EEIG2, WFDC12, UQCC4, HGSNAT,
NME6, ENOX2, COX15, TMOD3, PDZD11, ZC4H2, EIF2S1, HDAC2, FFAR2, EIF4H, FKBP1A, PCGF3, LYPLA2, PSMD10, LDB1, FYCO1, PPT1, EIF2B1, FGFR2, ADAM17, SP3, PYCR2, CPSF3, HOXD12, FHIP2B,
EARS2, EYA3, SOHLH1, MRI1, LUZP1, LOXL4, AKT2, EAF1, JMJD8, SGSM2, MAP3K4, CNOT1, DLGAP4, CCDC82, CEP97, PRDX3, TBX2, PTCD2, WASHC2C, ABCE1, PABPN1, CEP89, LIN52, AQP7, SNX32,
SLC22A14, SF3B3, ST20, TUBGCP2, PSMA6, F11R, SPATA2L, ZNF276, ANP32CP, DNASE1, UBE2D2, CMPK1, CNIH4, QRICH1, SMG8, NAE1, GOLGA7, GPATCH2L, PLPBP, MAP2K4, KPNB1, ELOA2, TNFAIP1, APAF1, BAIAP2,
KIF5B, ZDHHC18, ZNF775, GAK, LOC440864, ACTG1, ACSL5, SUMO4, MDH1, EIF6, PYM1, TMEM114, RAP1A, NSFL1C, LTBR, TRAFD1, GDI2, RPS18, USP42, MED20, COMMD6, WDR35, EML4, RBFOX3, DNAJC5B,
MYD88, RNF185, MOSPD2, USP46, CALCOCO1, FAM219A, PMPCB, CACUL1, NAA20, CFB, ARPC2, PDZD2, MXD1, RPL23A, TBC1D9B, SNHG12, NSD3, RPAP1, BRD4, CC2D2A, RPL31, CNST, PRDX1, TBX1, USP36,
PDE8A, C3orf62, MMS19, PTBP1, AP1G1, GALC, MRPL30, DDX56, HS6ST1, RILPL1, RPP40, LPXN, EFNB3, MKS1, UQCRC2, CYREN, USP49, ZNF709, YWHAG, PPP1R35, ELMOD2, PEF1, CASR, SLC4A1AP, ABHD18,
HAP1, HPCAL4, NDUFV1, COX4I1, LINC02210, PIP5K1A, ADCY3, RNF139, RBM26, TNFRSF25, WDFY1, AK2, SNIP1, METTL13, CAMK1G, PLA2G2D, DPP4, VPS16, APOBEC3C, UBE3A, SNX11, ONECUT1, METTL6, CADM3, MYL6,
PUS10, DDX27, ZBTB24, FRMD5, KATNA1, ZC3H18, ABCC1, CLSPN, GSS, VPS11, CDKN2AIP, CNPY4, MRFAP1L1, PRELID3B, KPNA3, MORN1, DDX47, CD6, OSBPL7, GEMIN7, MIR4453HG, PDCD6, SSTR3, ATP5PB, ALDH4A1,
MBP, PHB1, GTF2B, PAX8, IFNGR2, MYOZ3, THTPA, GMIP, MAGIX, RPUSD3, DDX51, DOK4, KMT5C, ZNF354A, STYXL1, AGPAT2, PEX5, TBX10, MAX, ARHGAP22, PSMC2, PPID, LOXL2, CIAPIN1, SLC61A1

Study: GSE5900
